GO0031965 nuclear membrane
Mus musculus, miEAA, miRWalk GO mature

microRNAs (37):
- mmu-let-7b-5p
- mmu-miR-124-3p
- mmu-miR-133a-3p
- mmu-miR-145a-5p
- mmu-miR-146a-5p
- mmu-miR-149-5p
- mmu-miR-155-5p
- mmu-miR-15a-5p
- mmu-miR-16-5p
- mmu-miR-17-5p
- mmu-miR-181a-1-3p
- mmu-miR-181a-5p
- mmu-miR-181b-5p
- mmu-miR-195a-5p
- mmu-miR-19b-3p
- mmu-miR-210-3p
- mmu-miR-223-3p
- mmu-miR-24-3p
- mmu-miR-26a-5p
- mmu-miR-297a-5p
- mmu-miR-301b-3p
- mmu-miR-30e-5p
- mmu-miR-324-3p
- mmu-miR-340-5p
- mmu-miR-34a-5p
- mmu-miR-34b-5p
- mmu-miR-34c-5p
- mmu-miR-362-5p
- mmu-miR-425-5p
- mmu-miR-449a-5p
- mmu-miR-497a-5p
- mmu-miR-503-5p
- mmu-miR-541-5p
- mmu-miR-758-3p
- mmu-miR-7b-5p
- mmu-miR-9-5p
- mmu-mir-98
